GO term: endomembrane system organization
Species: Gallus gallus
Database: Gene Ontology annotations
Description: A process that is carried out at the cellular level which results in the assembly, arrangement of constituent parts, or disassembly of the endomembrane system.
Identifier: GO:0010256
Synonyms: endomembrane organization; endomembrane system organisation
Parent terms: is a cellular component organization
Child terms with annotated genes: nuclear envelope organization (27); plasma membrane organization (80); endoplasmic reticulum organization (42); Golgi organization (85); endosome organization (41); secretory granule organization (27); synaptic vesicle membrane organization (8)
Aspect: biological process
Evidence codes: IBA biological aspect of ancestor; IEA electronic annotation

Genes annotated directly (1):
- VMP1 (vacuole membrane protein 1): involved in, IBA

Genes annotated directly: involved in, IEA (4):
SEC23IP, ARFGEF1, HOOK1, ARFGEF2

Further genes annotated to more specific terms (285):
A0A3Q2UBU5, A0A8V0X2W5, A0A8V0YZ16, A0A8V0Z7X1, A0A8V0ZKV7, A0A8V0ZRY6, A0A8V0ZVF4, A0A8V1ABB1, A0A8V1ADX9, ABCA1, ABCD2, ACBD3, ACRBP, AGFG1, AKAP8L, AKTIP, ANK3, ANKLE2, ANO3, ANO4, ANO6, ANO9, AP3D1, ARHGAP21, ARL1,
ARL6IP1, ARV1, ATG9A, ATL2, ATP8B1, ATP8B2, ATP8B3, ATP8B4, BAG5, BAIAP2, BAIAP2L1, BAIAP2L2, BIN1, BIN2, BIN3, BLOC1S6, BLZF1, BNIP1, BROX, C20H20ORF24, CAV1, CAV2, CAV3, CFAP65, CHMP1B,
CHMP2A, CHMP2B, CHMP3, CHMP4B, CHMP4C, CHMP5, CHMP6, CHMP7, CLPTM1L, CLU, COG1, COG2, COG3, COG4, COG5, COG6, COG7, COL5A1, DEGS1, DMTN, DNAJC13, DNM1, DTNBP1, DYM, DYNC2H1,
DYSF, EMC1, EMC2, EMC3, EMC7, EMC8, EMP2, EXOC8, FA2H, FBXW8, FER1L4, FER1L6, FHDC1, FHIP1B, FNBP1L, GAK, GAPDH, GBF1, GCC2, GCOG8, GET4, GOLGA2, GOLGA5, GOLPH3, GOLPH3L,
GORASP1, GORASP2, HACE1, HDAC3, HID1, HOOK3, HTT, ILK, JAGN1, KCNE1, LAMTOR1, LEMD2, LEMD3, LMNA, LMNAL, LMNB1, LMNB2, LNPK, LOC107049991, LOC107055991, LOC417192, LOC425470, LPCAT3, LRRK2, LYSMD3,
MAPK15, MICALL1, MICALL2, MMGT1, MPP5, MTSS1, MTSS1L, MYH9, MYRF, NCLN, NDRG1, NEMP1, NSFL1C, OBSL1, OPTN, OSBPL2, OTOF, P2RX7, PACSIN1, PACSIN2, PACSIN3, PDCD10, PHETA1, PHETA2, PI4K2A,
PI4K2B, PLEKHF1, PLEKHF2, PLEKHM2, PLK3, PLN, PLSCR1, PLSCR5, PM5, PRKCDBP, PRKD1, PRMT5, PTPRC, PTPRN, RAB10, RAB11A, RAB22A, RAB2A, RAB30, RAB3A, RAB43, RAB7L1, RAB8A, REEP2, RFX2,
RILP, RNF26, RTN1, SEC16A, SEC16B, SEC22B, SEC61A1, SERINC2, SERINC3, SERPINE2, SHTN1, SLC35D3, SLC9A3R1, SLC9A8, SMPD1, SNAP25, SNAP29, SNF8, SNX1, SNX18, SNX19, SNX33, SNX5, SOX30, SPACA1,
SPAST, SPTBN1, SPTSSBL, SQSTM1, STEEP1, STK25, STX10, STX11, STX17, STX18, STX19, SURF4, SYNGR1, SYNGR2, SYT11, SYT7, SYTL4, TANGO2, TARDBP, TBC1D20, TJAP1, TLCD1, TLCD2, TMCC1, TMCO1,
TMED10, TMED11, TMED2, TMED3, TMED5, TMED6, TMED7, TMEM170A, TMEM41B, TMEM43, TMEM63B, TMEM9, TOR1A, TOR1AIP2, TOR1B, TRAPPC11, TRAPPC12, TRAPPC8, TRIP11, TRPC5, UBR4, UGCG, UNC13D, USO1, USP6NL,
USP8, VAMP4, VAMP7, VAPB, VCPIP1, VDAC2, VPS11, VPS13B, VPS18, VPS33B, VPS37B, VPS37C, VPS4A, VPS4B, VPS51, VRK1, VTI1A, VTI1B, WASHC4, WASHC5, WDR83OS, WHAMM, WNK1, WRB, XKR4,
XKR6, XKR7, XKR8, YIPF4, YIPF5, YIPF7, YWHAZ, ZFYVE27, ZPBP1, ZPBP2
